hepatoblastoma
Mus musculus, Alliance of Genome Resources disease annotations

A malignant neoplasm occurring in young children, primarily in the liver, composed of tissue resembling embryonal or fetal hepatic epithelium, or mixed epithelial and mesenchymal tissues. (Stedman, 25th ed)

Identifier: DOID:687
Synonyms: HBL; hepatoblastomas
Parent terms: is a liver cancer; is a Complex and Mixed Neoplasms
Evidence codes: IEA electronic annotation

Associated genes (26):
- Apoa1 (apolipoprotein A-I): marker via orthology, IEA based on APOA1 (Hsa)
- Axin2 (axin 2): marker via orthology, IEA based on AXIN2 (Hsa)
- Cdh1 (cadherin 1): marker via orthology, IEA based on CDH1 (Hsa)
- Cldn1 (claudin 1): marker via orthology, IEA based on CLDN1 (Hsa), Cldn1 (Rno)
- Ctnnb1 (catenin beta 1): marker via orthology, IEA based on CTNNB1 (Hsa)
- Dpep1 (dipeptidase 1): implicated via orthology, IEA based on DPEP1 (Hsa)
- Fas (Fas cell surface death receptor): marker via orthology, IEA based on FAS (Hsa)
- Gpc3 (glypican 3): marker via orthology, IEA based on GPC3 (Hsa)
- Mir34a (microRNA 34a): marker via orthology, IEA based on MIR34A (Hsa)
- Mki67 (antigen identified by monoclonal antibody Ki 67): implicated via orthology, IEA based on MKI67 (Hsa)
- Nap1l1 (nucleosome assembly protein 1-like 1): marker via orthology, IEA based on NAP1L1 (Hsa)
- Sall1 (spalt like transcription factor 1): marker via orthology, IEA based on SALL1 (Hsa)
- Sall4 (spalt like transcription factor 4): marker via orthology, IEA based on SALL4 (Hsa)
- Smo (smoothened, frizzled class receptor): marker via orthology, IEA based on SMO (Hsa)
- Spop (speckle-type BTB/POZ protein): marker via orthology, IEA based on SPOP (Hsa)
- Spopfm2 (speckle-type BTB/POZ protein family member 2): marker via orthology, IEA based on SPOP (Hsa)
- Spopfm3 (speckle-type BTB/POZ protein family member 3): marker via orthology, IEA based on SPOP (Hsa)
- Tdpoz1 (TD and POZ domain containing 1): marker via orthology, IEA based on SPOP (Hsa)
- Tdpoz2 (TD and POZ domain containing 2): marker via orthology, IEA based on SPOP (Hsa)
- Tdpoz3 (TD and POZ domain containing 3): marker via orthology, IEA based on SPOP (Hsa)
- Tdpoz4 (TD and POZ domain containing 4): marker via orthology, IEA based on SPOP (Hsa)
- Tdpoz5 (TD and POZ domain containing 5): marker via orthology, IEA based on SPOP (Hsa)
- Tdpoz6 (TD and POZ domain containing 6): marker via orthology, IEA based on SPOP (Hsa)
- Tdpoz8 (TD and POZ domain containing 8): marker via orthology, IEA based on SPOP (Hsa)
- Tdpoz9 (TD and POZ domain containing 9): marker via orthology, IEA based on SPOP (Hsa)
- Zfhx3 (zinc finger homeobox 3): marker via orthology, IEA based on ZFHX3 (Hsa)
